# STAT4 (signal transducer and activator of transcription 4)

Organism: Homo sapiens
Source: ChEA3 tissue library, retina
Content: genes co-expressed with the factor in samples of this tissue

Co-expressed genes (299):
C7orf33, RP11-379K17.5, PSIP1, LL22NC03-24A12.9, RICTOR, TAFA4, B3GAT2, PIK3R1, CCKBR, NPS, RP11-540B6.3, TMEM132B, ISOC1, GS1-304P7.2, TBX10, GS1-304P7.1, RCBTB1, EPS8, PDC, EGFLAM, RAD1P2, INHBB, RP11-724O16.1, CNGA3, PCDHB16,
ZNF326, SPATA46, TKTL1, RP11-540B6.2, OTC, PRICKLE2, GPR62, ANKRD33B, ASH2LP1, RPL30P4, MREG, RP4-595K12.2, RP11-160C18.2, RSPH4A, CERKL, RP11-327P2.7, DDHD2, PCDHA6, GREM2, ZNF721, GNGT2, RP11-760D2.12, IRX6, AIM2, MRLN,
DCUN1D3, GNAI3, IQCF4P, AC005017.2, RP11-108N13.1, CDHR1, AC006994.3, RPL18P11, EOGT, AC005033.6, ZDBF2, AC000041.8, CCDC181, MMD2, LRCH1, AC072052.7, SKP1P3, MYO1H, LEMD1, SVOP, ARL5C, ZNF488, AC005777.3, ARL6, AF196972.4,
CDADC1, RP11-8J23.1, SMC3, MRPS31P5, NLK, RPGR, EAF2, RP11-350D17.3, CLMN, NIPAL2, RP11-219I21.1, PPP2R5E, RP4-801G22.2, DZIP3, NEUROG1, VDAC3P1, TYW5, HERC2P10, KCNN3, PPP1R3E, ARHGAP42, JMY, RASGRF2, RD3, HMGB3P13,
TMED8, ARB2A, GRAMD1C, EEF2K, PPP1R21, CTC-523E23.9, INS, AC090774.2, MYO3B, LHX4, AP003385.2, CLCN3, TATDN3, RALGPS2, TFAMP1, TAPT1, DRC1, RGPD2, SMIM13, UVRAG, WASF3, TLK1, RNF212, CTAGE3P, SCG3,
BTBD8, TSPAN19, PRKAR2B, TMEM244, ODAD4, TTC8, PCDHB2, GPR61, PRSS51, OPRD1, ZNF883, PDE6H, RP11-496H1.1, FGF17, SYCP2L, TRIM44, RP11-163G10.2, TPT1P8, AKAP9, FOXG1, NAA25, LLNLF-187D8.1, LMAN1L, AC114973.1, RP11-420H19.3,
RCAN3, SETDB2, CELF6, RPL12P40, RNASEH1P1, PCDHA11, ZNF34, RNF183, PLAAT1, GLYATL1, SLC6A18, RP11-344E13.1, MPP4, PDE1C, TTC21A, BRMS1L, GRAMD1B, RNF8, SPATA6, BMS1P13, TP53INP2, RP3-417G15.1, KMT2E, ZNF30, ZMYM6,
TSLIG1, ELAPOR2, RP11-206L10.2, CC2D2A, TRIM64EP, PAPOLG, SLC40A1, PSKH2, RABL3, RP4-743O11.1, DOCK8, PKIB, HIGD1AP9, EPHA10, LAG3, GSE1, CD207, CAPN7, ARMC8, CEP19, ZNG1F, JAM2, MTFR1, TRPC7, CADM1,
IMPG2, SNHG33, RXRG, LATS1, ZNF589, CH17-472G23.4, RP11-848G14.2, RP11-1305N21.3, VPS36, LA16C-17H1.3, ALK, FSTL5, SCRN3, RP11-30K9.7, USP49, MAP3K13, TRBV26, RPS26P55, RP11-655M14.14, MAS1LP1, RP11-554D14.3, RP11-445P17.5, SESN1, CH17-140K24.5, ASIC4,
PLEKHA5, UBA3, IFT88, PTPN13, ZMYM5, ZNF879, CCDC82, RP11-421B23.2, EPB41L2, ODR4, PSPC1P1, RP11-339B21.8, RGPD1, RHOT1, C4orf33, RP11-34P1.4, ABCA1, MAOA, FZD3, TRAPPC13P1, CLHC1, NCOA2, RP11-460N11.2, CFAP418, ATF7IP,
KIF2A, SLC12A6, AGGF1P10, GDAP1, KCTD6, MAML2, AL109927.1, NOS1AP, ATE1, ZFP37, IKZF5, RP11-344N17.3, OLFM4, ATP6V0D2, PAPOLA, CTC-523E23.10, BCLAF1, DNAJC12, CYCSP45, AC026369.1, RP11-168A11.4, RP11-15J10.1, ZNG1B, RASGEF1B, ZNG1A,
TRBVA, PIERCE2, RP5-1136G2.1, GNB3, FSD1L, EFCAB7, ARID4A, DQX1, GDPD1, RAB3GAP2, RSPO1, CDCA3, AC079922.2, H3-3B, SEC22A, CCDC66, OR2E1P, CCDC171, SEMA6D, EML1, RP11-130N24.2, KDM5B, MPPED2, RCOR3
